AAAGUAC
Homo sapiens, miEAA, miRBase Seed family mature

microRNAs (3):
- hsa-miR-548av-5p
- hsa-miR-548k
- hsa-miR-8054
